# absent stapes

Organism: Mus musculus
Source: Mouse Genome Informatics, Mammalian Phenotype annotations of single-gene genotypes

absence of the smallest and innermost of the three auditory ossicles

Genes whose perturbation gives this phenotype (11):
- Pbx1 (pre B cell leukemia homeobox 1): Pbx1<tm1Mlc>/Pbx1<tm1Mlc> PMID:11566859
- Ednra (endothelin receptor type A): Ednra<tm1Ywa>/Ednra<tm1Ywa> PMID:9449664
- Six1 (sine oculis-related homeobox 1): Six1<tm1Kwk>/Six1<tm1Kwk> PMID:14695375
- Eya1 (EYA transcriptional coactivator and phosphatase 1): Eya1<tm1Rilm>/Eya1<tm1Rilm> PMID:10471511
- Ece1 (endothelin converting enzyme 1): Ece1<tm1Reh>/Ece1<tm1Reh> PMID:9449665
- Foxi3 (forkhead box I3): Foxi3<tm1.2Akg>/Foxi3<tm1.2Akg> PMID:24650709
- Dlx5 (distal-less homeobox 5): Dlx5<tm1Levi>/Dlx5<tm1Levi> PMID:10433909
- Hoxa1 (homeobox A1): Hoxa1<tm1Rez>/Hoxa1<tm1Rez> PMID:15367676
- Hoxa2 (homeobox A2): Hoxa2<tm1Ipc>/Hoxa2<tm1Ipc> PMID:16221728; Hoxa2<tm1Grid>/Hoxa2<tm1Grid> PMID:7903600; Hoxa2<tm1(tetO)Mllo>/Hoxa2<tm1Grid> PMID:11578867
- Tbx1 (T-box 1): Tbx1<tm1Pa>/Tbx1<tm1Pa> PMID:15652707; Tbx1<tm1.1Dsr>/Tbx1<tm1.1Dsr> PMID:25209980
- Foxc2 (forkhead box C2): Foxc2<tm1Blh>/Foxc2<tm1Blh> PMID:9106663

Identifier: MP:0004204
Parent terms: is a decreased middle ear ossicle number; is a abnormal stapes morphology
